Organism: Homo sapiens
Source: Enrichr library DisGeNET
Set type: genes associated with a disease
Resource: https://www.disgenet.org

Genes (24):
MARS2, ALG13, HARS1, GRM1, SURF1, TYR, RPGRIP1, STXBP1, SIX6, KIF1C, LARGE1, SNIP1, GPR143, CACNA1G, TTBK2, POLR3B, GBA1, FRMD7, OPA1, TPP1, NR2E3, DAB1, KCNV2, DNM1L

Set: Horizontal Nystagmus
